# larval lateral VUM motor neuron of abdominal 6 neuromere

Organism: Drosophila melanogaster
Source: FlyBase phenotype annotations (phenotypic class, or the anatomical structure affected)

Larval lateral VUM motor neuron with its soma in the abdominal 6 neuromere. It forms type II synapses to a muscle cell of abdominal 6 lateral oblique muscle 1 and a muscle cell of abdominal 6 lateral transverse muscle 1 and a muscle cell of abdominal 6 lateral transverse muscle 2 and a abdominal 6 segment border muscle cell and a muscle cell of abdominal 6 lateral transverse muscle 3 and a muscle cell of abdominal 6 lateral transverse muscle 4.

Genes whose perturbation gives this phenotype (3):
- oc (ocelliless): oc<9> PMID:1997208
- sim (single-minded): sim<2> PMID:1997208
- sli (slit): sli<2> PMID:1997208

Identifier: FBbt:00002261
Synonyms: A6 lateral VUM MN; A6 MNSNa-II; abdominal 6 lateral VUM MN; abdominal 6 lateral VUM motor neuron; abdominal 6 MNSNa-II; abdominal 6 VUM3 neuron
Parent terms: is a larval abdominal 6 neuron; is a larval A1-7-innervating lateral VUM motor neuron
